microRNA set: Synthesis of Ketone Bodies
Species: Homo sapiens
Database: miEAA, miRPathDB Reactome mature

microRNAs (1):
- hsa-miR-589-3p
